Organism: Rattus norvegicus
Source: Rat Genome Database disease ontology annotations
Evidence codes: ISO sequence orthology

Genes annotated directly (18):
- Alg1 (ALG1, chitobiosyldiphosphodolichol beta-mannosyltransferase): ISO from ClinVar PMID:17576681
- Atp1a2 (ATPase Na+/K+ transporting subunit alpha 2): ISO from ClinVar PMID:30311386
- Csf1r (colony stimulating factor 1 receptor): ISO from ClinVar PMID:22197934
- Ddx3x (DEAD-box helicase 3, X-linked): ISO from ClinVar PMID:22722829
- Dennd5b (DENN domain containing 5B): ISO from ClinVar PMID:25741868
- Ears2 (glutamyl-tRNA synthetase 2, mitochondrial): ISO from ClinVar PMID:22492562
- Eif2s3 (eukaryotic translation initiation factor 2 subunit gamma): ISO from ClinVar PMID:25741868
- Grin2a (glutamate ionotropic receptor NMDA type subunit 2A): ISO from ClinVar PMID:25741868
- Grn (granulin precursor): ISO from ClinVar PMID:16199547
- Hgsnat (heparan-alpha-glucosaminide N-acetyltransferase): ISO from ClinVar PMID:25741868
- Htra1 (HtrA serine peptidase 1): ISO from ClinVar PMID:25741868
- L1cam (L1 cell adhesion molecule): ISO from CTD PMID:7920660
- Mef2c (myocyte enhancer factor 2C): ISO from ClinVar
- Nalcn (sodium leak channel, non-selective): ISO from ClinVar PMID:25683120
- Plat (plasminogen activator, tissue type): ISO from CTD PMID:12690208
- Slc20a2 (solute carrier family 20 member 2): ISO from ClinVar PMID:23334463
- Trrap (transformation/transcription domain-associated protein): ISO from ClinVar PMID:25741868
- Zfp292 (zinc finger protein 292): ISO from ClinVar

Further genes annotated to more specific terms (6):
Aff2 Asxl3 Cacna1a Mapt Prnp Tbk1

Disease: aphasia
A language disorder that involves an acquired impairment of any language modality such as producing or comprehending spoken or written language.
Identifier: DOID:0060046
Synonyms: Acquired Aphasia; Ageusic Aphasia; ageusic aphasias; Alogia; alogias; Anepia
Parent terms: is a language disorder
Child terms with annotated genes: primary progressive aphasia (4); Broca Aphasia (3)
